# BIOCARTA_CK1_PATHWAY

Organism: Rattus norvegicus
Source: MSigDB C2, Enrichment Map gene sets
Note: members projected from human orthologs

Genes (14):
- Drd1 (dopamine receptor D1)
- Ppp2ca (protein phosphatase 2 catalytic subunit alpha)
- Prkar2b (protein kinase cAMP-dependent type II regulatory subunit beta)
- Prkar1b (protein kinase cAMP-dependent type I regulatory subunit beta)
- Grm1 (glutamate metabotropic receptor 1)
- Ppp1r1b (protein phosphatase 1, regulatory (inhibitor) subunit 1B)
- Drd2 (dopamine receptor D2)
- Cdk5r1 (cyclin-dependent kinase 5 regulatory subunit 1)
- Ppp3ca (protein phosphatase 3 catalytic subunit alpha)
- Cdk5 (cyclin-dependent kinase 5)
- Csnk1d (casein kinase 1, delta)
- Plcb1 (phospholipase C beta 1)
- Prkacb (protein kinase cAMP-activated catalytic subunit beta)
- Prkar2a (protein kinase cAMP-dependent type II regulatory subunit alpha)
